Gene set: TG(20:2n6/22:6(4Z,7Z,10Z,13Z,16Z,19Z)/o-18:0)
Species: Homo sapiens
Database: Harmonizome dataset HMDB Metabolites of Enzymes
Link: http://www.hmdb.ca/metabolites/HMDB53640
Set type: metabolite
Association: protein-metabolite associations by manual literature curation
Measurement: association by literature curation

Genes (34):
- APOA4 (apolipoprotein A4)
- PNPLA4 (patatin like domain 4, phospholipase and triacylglycerol lipase)
- LIPC (lipase C, hepatic type)
- SLC27A1 (solute carrier family 27 member 1)
- DGAT1 (diacylglycerol O-acyltransferase 1)
- PNLIP (pancreatic lipase)
- APOE (apolipoprotein E)
- CPT1B (carnitine palmitoyltransferase 1B)
- DGAT2 (diacylglycerol O-acyltransferase 2)
- CEL (carboxyl ester lipase)
- MOGAT2 (monoacylglycerol O-acyltransferase 2)
- APOB (apolipoprotein B)
- LIPF (lipase F, gastric type)
- APOA5 (apolipoprotein A5)
- LIPA (lipase A, lysosomal acid type)
- APOA1 (apolipoprotein A1)
- CPT2 (carnitine palmitoyltransferase 2)
- LIPE (lipase E, hormone sensitive type)
- PNLIPRP2 (pancreatic lipase related protein 2 (gene/pseudogene))
- MTTP (microsomal triglyceride transfer protein)
- CETP (cholesteryl ester transfer protein)
- MOGAT1 (monoacylglycerol O-acyltransferase 1)
- CPT1A (carnitine palmitoyltransferase 1A)
- CES1 (carboxylesterase 1)
- MGLL (monoglyceride lipase)
- CD36 (CD36 molecule (CD36 blood group))
- PNPLA3 (patatin like domain 3, 1-acylglycerol-3-phosphate O-acyltransferase)
- LIPG (lipase G, endothelial type)
- PNLIPRP1 (pancreatic lipase related protein 1)
- PLB1 (phospholipase B1)
- MOGAT3 (monoacylglycerol O-acyltransferase 3)
- LPL (lipoprotein lipase)
- APOC3 (apolipoprotein C3)
- P4HB (prolyl 4-hydroxylase subunit beta)
